Organism: Homo sapiens
Source: Harmonizome dataset Sanger Dependency Map Cancer Cell Line Proteomics
Set type: cell line
Association: gene-cell line associations by differential expression of genes across cell lines
Measurement: protein expression by mass spectrometry

Higher abundance (99):
- TOR1AIP1 (torsin 1A interacting protein 1)
- ALK (ALK receptor tyrosine kinase)
- NEFL (neurofilament light chain)
- ISLR (immunoglobulin superfamily containing leucine rich repeat)
- RUFY2 (RUN and FYVE domain containing 2)
- CEP44 (centrosomal protein 44)
- TP53BP1 (tumor protein p53 binding protein 1)
- YRDC (yrdC N6-threonylcarbamoyltransferase domain containing)
- CTBP2 (C-terminal binding protein 2)
- MXRA7 (matrix remodeling associated 7)
- SARM1 (sterile alpha and TIR motif containing 1)
- CEP170 (centrosomal protein 170)
- GATAD2B (GATA zinc finger domain containing 2B)
- GDI1 (GDP dissociation inhibitor 1)
- ASS1 (argininosuccinate synthase 1)
- MINPP1 (multiple inositol-polyphosphate phosphatase 1)
- SLC4A1AP (solute carrier family 4 member 1 adaptor protein)
- STX6 (syntaxin 6)
- RPRD2 (regulation of nuclear pre-mRNA domain containing 2)
- IPO9 (importin 9)
- NDC1 (NDC1 transmembrane nucleoporin)
- ADAR (adenosine deaminase RNA specific)
- CENPV (centromere protein V)
- PRPH (peripherin)
- SYT11 (synaptotagmin 11)
- CCDC167 (coiled-coil domain containing 167)
- CKB (creatine kinase B)
- TSPAN3 (tetraspanin 3)
- TRA2B (transformer 2 beta homolog)
- NYX (nyctalopin)
- VGF (VGF nerve growth factor inducible)
- PRKRA (protein activator of interferon induced protein kinase EIF2AK2)
- SCAMP3 (secretory carrier membrane protein 3)
- RABIF (RAB interacting factor)
- FLAD1 (flavin adenine dinucleotide synthetase 1)
- KIAA1549 (KIAA1549)
- SMPD1 (sphingomyelin phosphodiesterase 1)
- ITPR1 (inositol 1,4,5-trisphosphate receptor type 1)
- PPM1G (protein phosphatase, Mg2+/Mn2+ dependent 1G)
- CASP6 (caspase 6)
- RNF169 (ring finger protein 169)
- MRPL33 (mitochondrial ribosomal protein L33)
- PAFAH1B1 (platelet activating factor acetylhydrolase 1b regulatory subunit 1)
- CRABP1 (cellular retinoic acid binding protein 1)
- GDAP1 (ganglioside induced differentiation associated protein 1)
- POGZ (pogo transposable element derived with ZNF domain)
- GAL (galanin and GMAP prepropeptide)
- HNF1A (HNF1 homeobox A)
- LOC105369971
- INA (internexin neuronal intermediate filament protein alpha)
- TRNT1 (tRNA nucleotidyl transferase 1)
- INSR (insulin receptor)
- ATL1 (atlastin GTPase 1)
- PPOX (protoporphyrinogen oxidase)
- SUPT7L (SPT7 like, STAGA complex subunit gamma)
- BDH2 (3-hydroxybutyrate dehydrogenase 2)
- QDPR (quinoid dihydropteridine reductase)
- SNX27 (sorting nexin 27)
- ARHGAP36 (Rho GTPase activating protein 36)
- LUZP1 (leucine zipper protein 1)
- TARS2 (threonyl-tRNA synthetase 2, mitochondrial)
- ARL6 (ARF like GTPase 6)
- NRBP1 (nuclear receptor binding protein 1)
- ZNF428 (zinc finger protein 428)
- PMF1 (polyamine modulated factor 1)
- RAB11FIP1 (RAB11 family interacting protein 1)
- SEZ6L2 (seizure related 6 homolog like 2)
- VPS18 (VPS18 core subunit of CORVET and HOPS complexes)
- IVNS1ABP (influenza virus NS1A binding protein)
- HNRNPA3 (heterogeneous nuclear ribonucleoprotein A3)
- SV2A (synaptic vesicle glycoprotein 2A)
- DPYSL4 (dihydropyrimidinase like 4)
- DHX30 (DExH-box helicase 30)
- NDUFS3 (NADH:ubiquinone oxidoreductase core subunit S3)
- NENF (neudesin neurotrophic factor)
- PCBP3 (poly(rC) binding protein 3)
- NDUFS2 (NADH:ubiquinone oxidoreductase core subunit S2)
- SUGP2 (SURP and G-patch domain containing 2)
- WIZ (WIZ zinc finger)
- STIM2 (stromal interaction molecule 2)
- EFR3A (EFR3 homolog A)
- EHD2 (EH domain containing 2)
- OGT (O-linked N-acetylglucosamine (GlcNAc) transferase)
- CHAMP1 (chromosome alignment maintaining phosphoprotein 1)
- CASP3 (caspase 3)
- CNTN5 (contactin 5)
- LCLAT1 (lysocardiolipin acyltransferase 1)
- TUBB2B (tubulin beta 2B class IIb)
- ZNF687 (zinc finger protein 687)
- NEFH (neurofilament heavy chain)
- ATP2B4 (ATPase plasma membrane Ca2+ transporting 4)
- IRGQ (immunity related GTPase Q)
- RNF7 (ring finger protein 7)
- RBKS (ribokinase)
- NDUFA13 (NADH:ubiquinone oxidoreductase subunit A13)
- MBLAC2 (metallo-beta-lactamase domain containing 2)
- NDUFA10 (NADH:ubiquinone oxidoreductase subunit A10)
- SYN2 (synapsin II)
- ZNF512 (zinc finger protein 512)

Lower abundance (99):
SLC27A3, RBMS1, RIN1, AKAP13, EIF4E2, PKP4, FNDC3B, CSRP3, ARB2A, COLGALT2, RHOG, GNG12, LAD1, CDKN1A, TTTY16, CENPP, ITGB4, PKLR, FGFR1, SNAP23, IGBP1, COLEC11, GFAP, TOE1, STK24,
POFUT2, PRIM2, FECH, PPFIBP1, ST6GAL1, PTK2B, ERI1, STX7, TIMM21, DNAAF5, TXNDC12, IQGAP2, CPT2, SSR1, SCP2, PPP1R12A, C1D, DCT, SFXN2, TACC3, CCDC86, NOL4, ENPEP, REXO2, NUF2,
ANKRD27, ASCL1, LYN, DAP, DPP9, EPS15, PEF1, RNF114, GINS2, ENPP4, IQGAP1, SORBS3, PWWP2A, HDAC1, RCC1, STXBP4, GNG10, CTNNB1, MZT2A, HGFAC, PPTC7, DNAJC5, MAP7, TBC1D10A, PTPRN2,
PCSK1, ATG5, OSBPL3, MAP3K7, GNL2, ACTN2, DUSP3, PFKFB2, SKP2, ARFGEF1, GPX8, BLOC1S6, LOC105375686, DDRGK1, USP48, FCHO2, SNIP1, CDK5RAP3, OTUD4, TSLIG1, PHC2, RAP1A, UBXN2A, MYCBP

Set: NB1
Link: https://cellmodelpassports.sanger.ac.uk/passports/SIDM00578
